Organism: Homo sapiens
Source: Harmonizome dataset GO Biological Process Annotations
Set type: biological process
Association: gene-biological process associations from curated gene annotations
Measurement: association by literature curation

Genes (15):
KRT14 KRT16 KRT25 KRT33B KRT83 KRTAP4-3 KRTAP4-5 KRTAP4-8 KRTAP4-9 LOC100996750 MPZL3 PPP1R13L PTCH2 PTGS2 SNRPE

Set: hair cycle
The cyclical phases of growth (anagen), regression (catagen), quiescence (telogen), and shedding (exogen) in the life of a hair; one of the collection or mass of filaments growing from the skin of an animal, and forming a covering for a part of the head or for any part or the whole of the body. (Gene Ontology, GO_0042633)
Link: http://amigo.geneontology.org/amigo/term/GO:0042633
